# malleus

Organism: Mus musculus
Source: Alliance of Genome Resources curated wild-type expression
Aspect: anatomical structure

Genes expressed here (7):
- Nog (noggin): (TS24, RNA in situ) PMID:18096605
- Acan (aggrecan): (TS26, RNA in situ) PMID:32319178; (TS25, RNA in situ) PMID:18096605; 1 more
- Cpxm1 (carboxypeptidase X, M14 family member 1): (TS24, RNA in situ) PMID:10073577
- Gdf6 (growth differentiation factor 6): (TS26, RNA in situ) PMID:12606286; (TS25, RNA in situ) PMID:12606286
- Pcna (proliferating cell nuclear antigen): (TS23, immunohistochemistry) PMID:18053235
- Nkx3-2 (NK3 homeobox 2): (TS23, RNA in situ) PMID:14973294; (TS25, RNA in situ) PMID:14973294
- Gsc (goosecoid homeobox): (TS23, RNA in situ) PMID:14973294

Identifier: EMAPA:18584
Parent terms: is a ossicle
